Relations of Homo sapiens PRKN in curated interaction databases, through Pathway Commons (part 3 of 5)

PRKN interacts with INPP5B (BioGRID) [PMID 35509820]; INPP5D (BioGRID) [PMID 35256949]; INPP5F (BioGRID) [PMID 35256949]; INPP5K (BioGRID) [PMID 35256949]; INTS1 (BioGRID) [PMID 35256949]; INTS11 (BioGRID) [PMID 35256949]; INTS12 (BioGRID) [PMID 35256949]; INTS13 (BioGRID) [PMID 35509820]; INTS14 (BioGRID) [PMID 35256949]; INTS2 (BioGRID) [PMID 35256949]; IPO5 (BioGRID) [PMID 32929329, 35256949, 35509820]; IPO8 (BioGRID) [PMID 35509820]; IQCA1 (BioGRID) [PMID 35256949]; IQCB1 (BioGRID) [PMID 35509820]; IQGAP1 (BioGRID) [PMID 35256949, 35509820]; IQSEC1 (IntAct) [PMID 32814053]; IQSEC2 (BioGRID) [PMID 35256949]; IQSEC3 (BioGRID) [PMID 35256949]; IQUB (IntAct) [PMID 32814053]; IRAK1 (BioGRID) [PMID 35256949, 35509820]; IRF2BP2 (BioGRID) [PMID 35987950]; IRF3 (BioGRID) [PMID 35256949, 35509820]; IRGC (BioGRID) [PMID 35256949]; IRGQ (BioGRID) [PMID 35987950]; IRS4 (BioGRID) [PMID 32929329].
PRKN interacts with ISG15 (IntAct) [PMID 32814053]; IST1 (BioGRID) [PMID 35256949]; ITGAM (BioGRID) [PMID 35256949]; ITGB1BP2 (IntAct) [PMID 32814053]; ITGB8 (BioGRID) [PMID 35256949]; ITIH2 (BioGRID) [PMID 35256949]; ITPA (BioGRID) [PMID 35256949]; ITPR2 (BioGRID) [PMID 35256949]; IVD (BioGRID) [PMID 35256949, 35509820]; IZUMO3 (BioGRID) [PMID 35509820]; JMJD4 (BioGRID) [PMID 35256949]; JMJD6 (BioGRID) [PMID 35256949, 35509820]; JUP (BioGRID) [PMID 35256949, 35509820]; KANK3 (BioGRID) [PMID 35256949]; KARS1 (BioGRID) [PMID 35256949, 35509820]; KATNA1 (BioGRID) [PMID 35256949]; KATNB1 (BioGRID) [PMID 35509820]; KBTBD4 (IntAct) [PMID 32814053]; KCMF1 (BioGRID) [PMID 35256949]; KCNH1 (BioGRID) [PMID 35256949]; KCNV2 (BioGRID) [PMID 35256949]; KCTD5 (BioGRID) [PMID 35256949]; KCTD9 (BioGRID) [PMID 35256949]; KDELR1 (BioGRID) [PMID 35256949, 35509820]; KDM3B (BioGRID) [PMID 35256949, 35509820].
PRKN interacts with KDM4A (BioGRID) [PMID 35256949]; KDM4B (BioGRID) [PMID 35509820]; KEAP1 (BioGRID) [PMID 35509820]; KHDRBS1 (BioGRID) [PMID 35256949, 35509820]; KHSRP (BioGRID) [PMID 35256949, 35987950]; KIAA0232 (BioGRID) [PMID 35256949]; KIAA1549 (BioGRID) [PMID 35256949]; KIF11 (BioGRID) [PMID 35256949, 35509820, 35987950]; KIF14 (BioGRID) [PMID 35256949]; KIF1A (BioGRID) [PMID 35509820]; KIF21A (BioGRID) [PMID 35256949]; KIF23 (BioGRID) [PMID 35509820]; KIF2A (BioGRID) [PMID 35509820]; KIF2C (BioGRID) [PMID 35509820]; KIF3A (BioGRID) [PMID 35256949, 35509820]; KIF3B (BioGRID) [PMID 35256949, 35509820]; KIF4A (BioGRID) [PMID 35509820]; KIF5B (BioGRID) [PMID 35256949, 35509820]; KIFAP3 (BioGRID) [PMID 35509820]; KIFBP (BioGRID) [PMID 35256949]; KIFC1 (BioGRID) [PMID 35509820]; KLC1 (BioGRID) [PMID 35509820, 35987950]; KLC2 (BioGRID) [PMID 35509820]; KLC3 (BioGRID) [PMID 35509820]; KLF15 (IntAct) [PMID 32814053].
PRKN interacts with KLHDC4 (BioGRID) [PMID 35509820]; KLHL17 (IntAct) [PMID 32814053]; KLHL18 (IntAct) [PMID 32814053]; KLHL20 (IntAct) [PMID 32814053]; KLHL34 (BioGRID) [PMID 35256949]; KLHL6 (IntAct) [PMID 32814053]; KMT2A (BioGRID) [PMID 35256949]; KMT2C (BioGRID) [PMID 35256949, 35509820]; KNSTRN (BioGRID) [PMID 35256949]; KPNA1 (BioGRID) [PMID 35256949]; KPNA2 (BioGRID) [PMID 35256949, 35509820, 35987950]; KPNA3 (BioGRID) [PMID 35256949]; KPNA4 (BioGRID) [PMID 35256949, 35509820]; KPNA5 (BioGRID) [PMID 35509820]; KPNA6 (BioGRID) [PMID 35256949, 35509820]; KPNB1 (BioGRID) [PMID 35256949, 35509820]; KPRP (BioGRID) [PMID 32929329]; KPTN (BioGRID) [PMID 35256949]; KRR1 (BioGRID) [PMID 35509820]; KRT1 (BioGRID) [PMID 35256949]; KRT10 (BioGRID) [PMID 35256949]; KRT13 (BioGRID) [PMID 35256949]; KRT14 (BioGRID) [PMID 35256949]; KRT15 (BioGRID) [PMID 35256949]; KRT16 (BioGRID) [PMID 35256949].
PRKN interacts with KRT17 (BioGRID) [PMID 35256949]; KRT18 (BioGRID) [PMID 35256949]; KRT19 (BioGRID) [PMID 35256949]; KRT2 (BioGRID) [PMID 35256949]; KRT39 (BioGRID) [PMID 35256949]; KRT4 (BioGRID) [PMID 35256949]; KRT5 (BioGRID) [PMID 35256949]; KRT6B (BioGRID) [PMID 35256949]; KRT7 (BioGRID) [PMID 35256949]; KRT75 (BioGRID) [PMID 35256949]; KRT76 (BioGRID) [PMID 35256949]; KRT79 (BioGRID) [PMID 35256949]; KRT8 (BioGRID) [PMID 35256949]; KRT9 (BioGRID) [PMID 35256949]; KRTAP13-3 (IntAct) [PMID 32814053]; KRTAP9-2 (IntAct) [PMID 32814053]; KTI12 (BioGRID) [PMID 35256949]; KYAT1 (BioGRID) [PMID 35256949]; KYAT3 (BioGRID) [PMID 35256949, 35509820]; L2HGDH (BioGRID) [PMID 35256949]; LAMB1 (BioGRID) [PMID 35256949]; LANCL1 (BioGRID) [PMID 35256949]; LANCL2 (BioGRID) [PMID 35256949, 35509820]; LAP3 (BioGRID) [PMID 35256949, 35509820, 35987950]; LARP1 (BioGRID) [PMID 35509820, 35987950].
PRKN interacts with LARP4 (BioGRID) [PMID 35256949, 35987950]; LARS1 (BioGRID) [PMID 35256949, 35509820]; LARS2 (BioGRID) [PMID 35256949, 35509820]; LAS1L (BioGRID) [PMID 35509820]; LASP1 (BioGRID) [PMID 35256949]; LBR (BioGRID) [PMID 32929329, 35256949, 35509820]; LCLAT1 (BioGRID) [PMID 35256949]; LCP1 (BioGRID) [PMID 35987950]; LDB1 (BioGRID) [PMID 35256949, 35509820]; LDHA (IntAct/BioGRID) [PMID 25959826, 32929329, 35256949, 35509820]; LDHAL6A (BioGRID) [PMID 35256949]; LDHAL6B (IntAct) [PMID 32814053]; LDHB (IntAct/BioGRID) [PMID 25959826, 32929329, 35256949, 35509820]; LDHC (BioGRID) [PMID 35256949]; LEMD2 (BioGRID) [PMID 35509820]; LGALS1 (BioGRID) [PMID 35256949]; LGALS3 (BioGRID) [PMID 35256949]; LGALS3BP (BioGRID) [PMID 35256949, 35509820]; LIG1 (BioGRID) [PMID 35256949]; LIG3 (BioGRID) [PMID 35509820]; LIMA1 (BioGRID) [PMID 35256949, 35987950]; LIMD1 (BioGRID) [PMID 35987950]; LIMK1 (BioGRID) [PMID 17512523]; LIMS1 (BioGRID) [PMID 35256949]; LIN54 (BioGRID) [PMID 35256949].
PRKN interacts with LIN7C (BioGRID) [PMID 32929329]; LINC02907 (BioGRID) [PMID 35256949]; LIPA (BioGRID) [PMID 35256949]; LLGL1 (BioGRID) [PMID 35256949, 35509820]; LLGL2 (BioGRID) [PMID 35256949]; LMAN1 (BioGRID) [PMID 35256949, 35509820]; LMCD1 (BioGRID) [PMID 35256949]; LMF2 (BioGRID) [PMID 35256949]; LMNA (BioGRID) [PMID 24244333, 35256949, 35509820]; LMNB1 (BioGRID) [PMID 24244333, 35256949, 35509820]; LMNB2 (BioGRID) [PMID 35256949, 35509820]; LMO7 (BioGRID) [PMID 35256949]; LNX1 (IntAct) [PMID 32814053]; LONP1 (BioGRID) [PMID 35509820]; LONP2 (BioGRID) [PMID 35256949, 35509820]; LPCAT1 (BioGRID) [PMID 35509820]; LPCAT2 (BioGRID) [PMID 35509820]; LPP (BioGRID) [PMID 35256949]; LRATD2 (BioGRID) [PMID 35256949]; LRBA (BioGRID) [PMID 35256949]; LRCH2 (BioGRID) [PMID 35256949, 35509820]; LRCH4 (BioGRID) [PMID 35256949]; LRGUK (BioGRID) [PMID 35256949]; LRP1 (BioGRID) [PMID 35509820]; LRPPRC (BioGRID) [PMID 24244333, 24722279, 35256949, 35509820].
PRKN interacts with LRRC18 (BioGRID) [PMID 35256949]; LRRC40 (BioGRID) [PMID 35256949, 35509820]; LRRC47 (BioGRID) [PMID 35256949, 35509820]; LRRC49 (BioGRID) [PMID 35256949]; LRRC4B (BioGRID) [PMID 35256949]; LRRC59 (BioGRID) [PMID 35256949]; LRRC7 (BioGRID) [PMID 35256949]; LRRC71 (BioGRID) [PMID 35509820]; LRRC8C (BioGRID) [PMID 35256949]; LRRFIP2 (BioGRID) [PMID 35256949]; LRRK2 (IntAct/BioGRID) [PMID 16352719, 35256949]; LSG1 (BioGRID) [PMID 33305682, 35509820]; LSM14A (BioGRID) [PMID 35256949]; LSM8 (IntAct) [PMID 32814053]; LSS (BioGRID) [PMID 35509820]; LTA4H (BioGRID) [PMID 35256949, 35509820]; LTBP1 (BioGRID) [PMID 35256949]; LTF (BioGRID) [PMID 32929329]; LUC7L (BioGRID) [PMID 35256949]; LUC7L2 (BioGRID) [PMID 32929329, 35256949, 35509820]; LUC7L3 (BioGRID) [PMID 35256949, 35509820]; LYAR (BioGRID) [PMID 35256949]; LYN (BioGRID) [PMID 35509820]; LYPD3 (BioGRID) [PMID 35256949]; LYPLAL1 (BioGRID) [PMID 35256949].
PRKN interacts with LYRM4 (BioGRID) [PMID 35256949]; LZTS1 (BioGRID) [PMID 35256949]; M6PR (BioGRID) [PMID 35256949]; MACC1 (BioGRID) [PMID 35256949]; MACROD1 (BioGRID) [PMID 35509820]; MACROH2A1 (BioGRID) [PMID 35256949]; MADD (BioGRID) [PMID 35256949]; MAEA (BioGRID) [PMID 35256949, 35509820]; MAFF (BioGRID) [PMID 35256949]; MAGED1 (BioGRID) [PMID 35256949]; MAGED2 (BioGRID) [PMID 35256949, 35509820]; MAGEE1 (BioGRID) [PMID 35256949]; MAGOHB (BioGRID) [PMID 35256949]; MAGT1 (BioGRID) [PMID 35256949, 35509820]; MAK16 (BioGRID) [PMID 35509820]; MAN1A2 (BioGRID) [PMID 35509820]; MANF (BioGRID) [PMID 32929329]; MAOA (BioGRID) [PMID 35509820]; MAP1A (BioGRID) [PMID 35256949]; MAP1B (BioGRID) [PMID 35987950]; MAP1LC3B (IntAct) [PMID 25244949, 32814053]; MAP1S (BioGRID) [PMID 35256949]; MAP2 (BioGRID) [PMID 35244772]; MAP2K1 (BioGRID) [PMID 35256949, 35509820]; MAP2K2 (BioGRID) [PMID 35256949].
PRKN interacts with MAP2K3 (BioGRID) [PMID 35256949]; MAP2K7 (BioGRID) [PMID 35256949]; MAP3K13 (BioGRID) [PMID 35256949]; MAP3K2 (BioGRID) [PMID 35509820]; MAP3K3 (BioGRID) [PMID 35256949]; MAP3K7 (BioGRID) [PMID 35256949, 35509820]; MAP4K4 (BioGRID) [PMID 35256949, 35509820]; MAP4K5 (BioGRID) [PMID 35256949]; MAPK1 (BioGRID) [PMID 22271254, 35256949]; MAPK12 (BioGRID) [PMID 35256949]; MAPK14 (BioGRID) [PMID 35256949]; MAPK15 (BioGRID) [PMID 35256949]; MAPK3 (BioGRID) [PMID 35256949]; MAPK8 (BioGRID) [PMID 35509820]; MAPK8IP3 (BioGRID) [PMID 35256949]; MAPK9 (BioGRID) [PMID 35256949]; MAPKAPK2 (BioGRID) [PMID 35256949, 35509820]; MAPKAPK5 (BioGRID) [PMID 35256949]; MAPT (IntAct/BioGRID) [PMID 14962978, 18248624, 31882005, 32814053]; MARCHF5 (BioGRID) [PMID 23503661]; MARCKS (BioGRID) [PMID 24244333]; MARCKSL1 (BioGRID) [PMID 24244333]; MARK2 (BioGRID) [PMID 35256949]; MARK3 (BioGRID) [PMID 35256949]; MARS1 (BioGRID) [PMID 35256949, 35509820, 35987950].
PRKN interacts with MAT2A (IntAct/BioGRID) [PMID 25959826, 32929329, 35256949, 35509820, 35987950]; MAT2B (BioGRID) [PMID 35256949]; MATCAP1 (BioGRID) [PMID 35256949]; MATR3 (IntAct/BioGRID) [PMID 24244333, 25959826, 32929329, 35256949, 35509820]; MAU2 (BioGRID) [PMID 35256949]; MAVS (BioGRID) [PMID 27348524]; MAX (IntAct) [PMID 32814053]; MAZ (BioGRID) [PMID 32929329]; MB21D2 (BioGRID) [PMID 35509820]; MBNL2 (BioGRID) [PMID 35256949, 35509820]; MBOAT2 (BioGRID) [PMID 35256949]; MBOAT7 (BioGRID) [PMID 35256949]; MBTPS2 (BioGRID) [PMID 35256949]; MCAT (BioGRID) [PMID 35256949]; MCCC1 (BioGRID) [PMID 35256949]; MCCC2 (BioGRID) [PMID 24244333, 35256949, 35509820]; MCL1 (BioGRID) [PMID 24999239]; MCM2 (BioGRID) [PMID 32929329, 35256949, 35509820]; MCM3 (BioGRID) [PMID 32929329, 35256949, 35509820]; MCM3AP (BioGRID) [PMID 35256949]; MCM4 (BioGRID) [PMID 35256949, 35509820]; MCM5 (BioGRID) [PMID 35256949, 35509820]; MCM6 (BioGRID) [PMID 35256949, 35509820]; MCM7 (BioGRID) [PMID 24244333, 32929329, 35256949, 35509820]; MCMBP (BioGRID) [PMID 35256949, 35509820].
PRKN interacts with MCTP1 (BioGRID) [PMID 35256949]; MCTS1 (BioGRID) [PMID 35256949]; MDC1 (BioGRID) [PMID 35987950]; MDH1 (BioGRID) [PMID 23503661, 35256949, 35509820]; MDH2 (IntAct/BioGRID) [PMID 23503661, 25959826]; MDM2 (BioGRID) [PMID 32193420]; ME1 (BioGRID) [PMID 35509820]; ME2 (BioGRID) [PMID 35509820]; MEAK7 (BioGRID) [PMID 35256949]; MED1 (BioGRID) [PMID 35509820]; MED17 (BioGRID) [PMID 35509820]; MEGF8 (BioGRID) [PMID 35256949]; MEIOC (BioGRID) [PMID 35256949]; MEOX1 (IntAct/BioGRID) [PMID 24722188]; MEOX2 (BioGRID) [PMID 24722188]; MEPCE (BioGRID) [PMID 35509820]; METAP1 (BioGRID) [PMID 35256949, 35509820]; METAP2 (BioGRID) [PMID 35509820]; METTL17 (BioGRID) [PMID 35256949, 35509820]; METTL25B (BioGRID) [PMID 35256949]; MFGE8 (BioGRID) [PMID 35256949]; MFN1 (BioGRID) [PMID 21615408, 23060438, 23503661, 24751536, 29676259, 32246052 and 1 more]; MFN2 (IntAct/DIP/BioGRID) [PMID 21615408, 23060438, 23503661, 23620051, 25915564, 29676259 and 4 more]; MGA (BioGRID) [PMID 35256949]; MGARP (IntAct) [PMID 32814053].
PRKN interacts with MGAT2 (BioGRID) [PMID 35256949]; MGMT (BioGRID) [PMID 35256949]; MGST2 (BioGRID) [PMID 35509820]; MGST3 (BioGRID) [PMID 35256949]; MICAL3 (BioGRID) [PMID 35256949]; MICU1 (BioGRID) [PMID 30242232]; MICU2 (BioGRID) [PMID 35509820]; MIF (BioGRID) [PMID 32929329, 35256949]; MINPP1 (BioGRID) [PMID 35256949]; MIOS (BioGRID) [PMID 35509820]; MIPEP (BioGRID) [PMID 35509820]; MKI67 (BioGRID) [PMID 35256949]; MKRN2 (BioGRID) [PMID 35256949, 35509820]; MLH1 (BioGRID) [PMID 35256949]; MLYCD (BioGRID) [PMID 35509820]; MMP15 (BioGRID) [PMID 35256949]; MMP28 (BioGRID) [PMID 35256949]; MMP3 (BioGRID) [PMID 35256949]; MMS19 (BioGRID) [PMID 35256949, 35509820]; MNAT1 (IntAct) [PMID 32814053]; MOB1A (BioGRID) [PMID 35256949]; MOB3A (BioGRID) [PMID 35256949]; MOB4 (BioGRID) [PMID 35256949]; MOCOS (BioGRID) [PMID 35509820]; MOCS3 (BioGRID) [PMID 35256949].
PRKN interacts with MOGS (BioGRID) [PMID 35509820]; MON1B (BioGRID) [PMID 35256949]; MON2 (BioGRID) [PMID 35256949]; MORC2 (BioGRID) [PMID 35509820]; MORC3 (BioGRID) [PMID 35256949]; MOV10 (BioGRID) [PMID 35256949, 35509820]; MPND (IntAct) [PMID 32814053]; MPP2 (BioGRID) [PMID 35256949]; MPST (BioGRID) [PMID 35987950]; MRE11 (BioGRID) [PMID 35256949, 35509820]; MRI1 (BioGRID) [PMID 35256949, 35509820]; MRO (BioGRID) [PMID 35256949]; MROH2A (BioGRID) [PMID 35256949]; MROH9 (BioGRID) [PMID 35256949]; MRPL12 (BioGRID) [PMID 24244333]; MRPL13 (BioGRID) [PMID 33305682]; MRPL16 (BioGRID) [PMID 35256949]; MRPL19 (BioGRID) [PMID 33305682]; MRPL2 (BioGRID) [PMID 35256949]; MRPL20 (BioGRID) [PMID 35256949]; MRPL22 (BioGRID) [PMID 35256949]; MRPL24 (BioGRID) [PMID 35256949]; MRPL3 (BioGRID) [PMID 35256949]; MRPL37 (BioGRID) [PMID 35256949, 35509820]; MRPL38 (BioGRID) [PMID 35256949].
PRKN interacts with MRPL39 (BioGRID) [PMID 35256949]; MRPL4 (BioGRID) [PMID 35256949]; MRPL44 (BioGRID) [PMID 35256949]; MRPL45 (BioGRID) [PMID 33305682]; MRPL46 (BioGRID) [PMID 35256949]; MRPL47 (BioGRID) [PMID 35256949]; MRPS15 (BioGRID) [PMID 24244333, 35256949]; MRPS16 (BioGRID) [PMID 35256949]; MRPS17 (BioGRID) [PMID 35256949]; MRPS18A (BioGRID) [PMID 35256949]; MRPS18B (BioGRID) [PMID 24244333, 35256949]; MRPS2 (BioGRID) [PMID 35256949, 35509820]; MRPS21 (BioGRID) [PMID 35256949]; MRPS22 (BioGRID) [PMID 24244333, 35256949]; MRPS23 (BioGRID) [PMID 24244333]; MRPS25 (BioGRID) [PMID 35256949]; MRPS27 (BioGRID) [PMID 24244333, 35256949, 35509820]; MRPS28 (BioGRID) [PMID 24244333]; MRPS30 (BioGRID) [PMID 35256949, 35509820]; MRPS31 (BioGRID) [PMID 24244333]; MRPS34 (BioGRID) [PMID 35256949]; MRPS35 (BioGRID) [PMID 35256949]; MRPS5 (BioGRID) [PMID 35256949, 35509820]; MRPS7 (BioGRID) [PMID 24244333, 35256949]; MRPS9 (BioGRID) [PMID 35256949, 35509820].
PRKN interacts with MRTFA (IntAct) [PMID 32814053]; MRTFB (BioGRID) [PMID 35256949]; MSH2 (BioGRID) [PMID 35509820]; MSH6 (BioGRID) [PMID 35256949]; MSN (BioGRID) [PMID 35256949]; MSRB2 (BioGRID) [PMID 31282614]; MT-CO2 (BioGRID) [PMID 35256949, 35509820]; MT-CO3 (BioGRID) [PMID 35509820]; MT1M (BioGRID) [PMID 35256949]; MTA1 (BioGRID) [PMID 35256949]; MTA2 (BioGRID) [PMID 35256949, 35509820, 35987950]; MTA3 (BioGRID) [PMID 35509820]; MTARC1 (BioGRID) [PMID 23503661, 35256949]; MTARC2 (BioGRID) [PMID 35256949]; MTCH2 (BioGRID) [PMID 35256949, 35509820]; MTF2 (IntAct/BioGRID) [PMID 32814053, 35256949]; MTHFD1 (IntAct/BioGRID) [PMID 25959826, 32929329, 35256949, 35509820]; MTHFD1L (BioGRID) [PMID 35509820]; MTHFD2 (BioGRID) [PMID 32929329]; MTMR14 (BioGRID) [PMID 35256949]; MTMR2 (BioGRID) [PMID 35256949]; MTMR6 (BioGRID) [PMID 35509820]; MTMR9 (BioGRID) [PMID 35256949, 35509820]; MTNAP1 (BioGRID) [PMID 35256949]; MTOR (BioGRID) [PMID 25007995, 35105670, 35191952].
PRKN interacts with MTPAP (BioGRID) [PMID 35256949, 35509820]; MTREX (BioGRID) [PMID 35509820]; MTRF1L (BioGRID) [PMID 35256949]; MTRR (BioGRID) [PMID 35509820]; MVD (BioGRID) [PMID 35256949]; MX2 (BioGRID) [PMID 35256949]; MYBBP1A (BioGRID) [PMID 35256949, 35509820]; MYG1 (BioGRID) [PMID 35987950]; MYH10 (BioGRID) [PMID 35256949]; MYH11 (BioGRID) [PMID 35256949]; MYH14 (BioGRID) [PMID 35256949]; MYH9 (BioGRID) [PMID 32929329, 35256949, 35509820]; MYL12A (IntAct/BioGRID) [PMID 24244333, 25959826]; MYL12B (BioGRID) [PMID 25959826, 35256949]; MYL6 (BioGRID) [PMID 35256949]; MYLK (BioGRID) [PMID 35256949]; MYLK2 (BioGRID) [PMID 35256949]; MYNN (IntAct) [PMID 32814053]; MYO1B (BioGRID) [PMID 35256949]; MYO1F (BioGRID) [PMID 35509820]; MYO1H (BioGRID) [PMID 35256949]; MYO6 (BioGRID) [PMID 23503661, 29398621, 35256949]; MYO7A (BioGRID) [PMID 35256949]; MYO9B (BioGRID) [PMID 35256949, 35509820]; MYZAP (BioGRID) [PMID 35256949].
PRKN interacts with N4BP2L2 (BioGRID) [PMID 35256949]; N6AMT1 (BioGRID) [PMID 35256949]; NAA10 (BioGRID) [PMID 35256949]; NAA15 (BioGRID) [PMID 35256949, 35509820]; NAA16 (BioGRID) [PMID 35256949]; NAA25 (BioGRID) [PMID 35256949]; NAA30 (BioGRID) [PMID 35256949]; NAA35 (BioGRID) [PMID 35256949]; NACA (IntAct/BioGRID) [PMID 24244333, 25959826, 32929329]; NACC1 (BioGRID) [PMID 24231739, 35256949]; NADK2 (BioGRID) [PMID 35256949, 35509820]; NADSYN1 (BioGRID) [PMID 35256949]; NAE1 (BioGRID) [PMID 35256949, 35509820]; NAGK (BioGRID) [PMID 35256949]; NAMPT (BioGRID) [PMID 35256949, 35509820]; NANS (BioGRID) [PMID 35256949]; NAP1L1 (BioGRID) [PMID 35256949, 35509820]; NAP1L4 (BioGRID) [PMID 35256949, 35987950]; NARF (BioGRID) [PMID 35256949, 35509820]; NARS1 (BioGRID) [PMID 35256949, 35509820]; NARS2 (BioGRID) [PMID 35256949, 35509820]; NASP (BioGRID) [PMID 35509820]; NAT10 (BioGRID) [PMID 35256949, 35509820]; NAXE (BioGRID) [PMID 33356389, 35256949]; NBN (BioGRID) [PMID 28430587, 35509820].
PRKN interacts with NCAPD2 (BioGRID) [PMID 35256949, 35509820]; NCAPD3 (BioGRID) [PMID 35509820]; NCAPH (BioGRID) [PMID 35256949, 35987950]; NCBP1 (BioGRID) [PMID 35509820]; NCF2 (BioGRID) [PMID 35256949]; NCKAP1 (BioGRID) [PMID 35256949, 35509820]; NCL (IntAct/BioGRID) [PMID 25959826, 35256949, 35509820]; NCLN (BioGRID) [PMID 35256949, 35509820]; NCOA5 (BioGRID) [PMID 35509820]; NCOR1 (BioGRID) [PMID 35256949]; NDC1 (BioGRID) [PMID 35256949]; NDRG1 (BioGRID) [PMID 35256949, 35509820]; NDRG3 (BioGRID) [PMID 35256949]; NDUFA10 (BioGRID) [PMID 24244333, 35256949]; NDUFA4 (BioGRID) [PMID 35256949, 35987950]; NDUFA4L2 (IntAct/BioGRID/HPRD) [PMID 16169070]; NDUFA7 (BioGRID) [PMID 35256949]; NDUFA9 (BioGRID) [PMID 35256949]; NDUFAF4 (BioGRID) [PMID 35256949]; NDUFAF7 (BioGRID) [PMID 35256949]; NDUFB4 (BioGRID) [PMID 35256949]; NDUFS1 (BioGRID) [PMID 35509820]; NDUFS2 (BioGRID) [PMID 24244333, 35256949, 35509820]; NDUFS3 (BioGRID) [PMID 24244333]; NDUFS4 (BioGRID) [PMID 24244333].
PRKN interacts with NDUFS7 (BioGRID) [PMID 35256949]; NDUFV1 (BioGRID) [PMID 35256949, 35509820]; NECAP2 (BioGRID) [PMID 35256949]; NEDD1 (BioGRID) [PMID 35256949]; NEDD4 (BioGRID) [PMID 35256949]; NEDD4L (BioGRID) [PMID 35256949, 35509820]; NEDD8 (BioGRID) [PMID 31882005, 34642328]; NEFL (BioGRID) [PMID 24244333]; NEFM (BioGRID) [PMID 24244333]; NEK2 (BioGRID) [PMID 26387737]; NEK5 (BioGRID) [PMID 35256949]; NEK7 (BioGRID) [PMID 35256949]; NEK9 (BioGRID) [PMID 35256949]; NELFA (BioGRID) [PMID 35256949]; NELFB (BioGRID) [PMID 35256949, 35509820]; NELFE (BioGRID) [PMID 35256949]; NEMF (BioGRID) [PMID 35509820]; NEPRO (BioGRID) [PMID 35509820]; NEU1 (BioGRID) [PMID 35256949]; NFKB1 (BioGRID) [PMID 35256949]; NFKB2 (BioGRID) [PMID 35256949]; NFKBIE (IntAct/BioGRID) [PMID 29128334, 35256949]; NFS1 (BioGRID) [PMID 35256949, 35509820]; NFX1 (BioGRID) [PMID 35509820]; NFXL1 (BioGRID) [PMID 35509820].
PRKN interacts with NHERF1 (BioGRID) [PMID 35256949]; NHLRC2 (BioGRID) [PMID 35509820]; NIBAN2 (BioGRID) [PMID 35509820]; NIPSNAP1 (BioGRID) [PMID 24244333, 35256949]; NIT1 (BioGRID) [PMID 35256949]; NIT2 (BioGRID) [PMID 35256949]; NKRF (BioGRID) [PMID 33305682, 35256949, 35509820]; NLE1 (BioGRID) [PMID 35256949, 35509820]; NLN (BioGRID) [PMID 35509820]; NLRP13 (BioGRID) [PMID 35256949]; NLRP3 (BioGRID) [PMID 33527027, 35654037]; NMD3 (BioGRID) [PMID 35256949, 35509820]; NME1 (BioGRID) [PMID 35256949, 35987950]; NME2 (IntAct/BioGRID) [PMID 23068103, 25959826, 35987950]; NME6 (BioGRID) [PMID 35256949]; NME7 (BioGRID) [PMID 35256949]; NOB1 (BioGRID) [PMID 35256949]; NOD2 (BioGRID) [PMID 30378174]; NOL9 (BioGRID) [PMID 35509820]; NONO (BioGRID) [PMID 35256949, 35509820]; NOP14 (BioGRID) [PMID 35509820]; NOP2 (BioGRID) [PMID 35256949, 35509820]; NOP56 (BioGRID) [PMID 35256949, 35509820]; NOP58 (BioGRID) [PMID 35256949, 35509820]; NOSIP (BioGRID) [PMID 35256949].
PRKN interacts with NPEPL1 (BioGRID) [PMID 35256949]; NPEPPS (BioGRID) [PMID 35256949, 35509820]; NPHP4 (BioGRID) [PMID 35256949]; NPLOC4 (BioGRID) [PMID 35256949, 35509820]; NPM1 (IntAct/BioGRID) [PMID 24244333, 25959826, 32929329, 35256949]; NPRL3 (BioGRID) [PMID 35256949]; NPTN (BioGRID) [PMID 35256949]; NQO1 (BioGRID) [PMID 31358653]; NR2F1 (BioGRID) [PMID 35509820]; NRBP1 (BioGRID) [PMID 35509820]; NSDHL (BioGRID) [PMID 35256949, 35509820]; NSF (BioGRID) [PMID 35256949, 35509820]; NSUN2 (BioGRID) [PMID 35256949, 35509820]; NSUN5 (BioGRID) [PMID 35256949]; NSUN5P2 (BioGRID) [PMID 35509820]; NSUN6 (BioGRID) [PMID 35256949]; NSUN7 (BioGRID) [PMID 35256949]; NT5C2 (BioGRID) [PMID 35256949, 35509820]; NT5DC1 (BioGRID) [PMID 35256949]; NT5DC2 (BioGRID) [PMID 35256949, 35509820]; NT5DC3 (BioGRID) [PMID 35256949]; NT5DC4 (BioGRID) [PMID 35509820]; NTMT1 (BioGRID) [PMID 35256949]; NTPCR (BioGRID) [PMID 24244333, 32929329, 35256949]; NTRK2 (BioGRID) [PMID 35256949].
PRKN interacts with NUB1 (BioGRID) [PMID 35256949]; NUBP2 (BioGRID) [PMID 35256949]; NUDC (BioGRID) [PMID 32929329, 35256949, 35987950]; NUDCD1 (BioGRID) [PMID 35256949, 35509820]; NUDCD2 (BioGRID) [PMID 35256949]; NUDCD3 (BioGRID) [PMID 35256949]; NUDT12 (BioGRID) [PMID 35256949]; NUDT19 (BioGRID) [PMID 35256949, 35509820]; NUF2 (BioGRID) [PMID 35256949]; NUFIP2 (BioGRID) [PMID 35987950]; NUMA1 (BioGRID) [PMID 35256949]; NUP133 (BioGRID) [PMID 35256949]; NUP155 (BioGRID) [PMID 35256949, 35509820]; NUP205 (BioGRID) [PMID 35256949]; NUP214 (BioGRID) [PMID 35256949, 35509820]; NUP37 (BioGRID) [PMID 35256949]; NUP43 (BioGRID) [PMID 35987950]; NUP54 (BioGRID) [PMID 35256949, 35509820]; NUP62 (BioGRID) [PMID 35509820]; NUP85 (BioGRID) [PMID 35256949, 35509820]; NUP88 (BioGRID) [PMID 35256949, 35509820]; NUP93 (BioGRID) [PMID 32929329, 35256949, 35509820]; NUP98 (BioGRID) [PMID 35256949, 35509820]; NXF1 (BioGRID) [PMID 35509820]; NXN (BioGRID) [PMID 35256949, 35509820].
PRKN interacts with OAS3 (BioGRID) [PMID 35256949, 35509820]; OAT (BioGRID) [PMID 35256949, 35509820]; OCRL (BioGRID) [PMID 35256949, 35509820]; ODAD3 (BioGRID) [PMID 35256949]; ODR4 (BioGRID) [PMID 35256949]; OGA (BioGRID) [PMID 35256949]; OGDH (BioGRID) [PMID 35509820]; OGFR (BioGRID) [PMID 35256949]; OGT (BioGRID) [PMID 35256949, 35509820]; OIT3 (BioGRID) [PMID 35256949]; OLA1 (BioGRID) [PMID 32929329, 35256949, 35509820]; OPA1 (BioGRID) [PMID 24244333, 35256949, 35509820]; OPTN (BioGRID) [PMID 25294927, 31723608]; OR10A5 (BioGRID) [PMID 35256949]; OR1L3 (BioGRID) [PMID 35256949]; OR8G1 (BioGRID) [PMID 35256949]; ORC4 (BioGRID) [PMID 35256949]; ORC5 (BioGRID) [PMID 35256949, 35509820]; OSBP (BioGRID) [PMID 35256949, 35509820]; OSBP2 (BioGRID) [PMID 35256949]; OSBPL11 (BioGRID) [PMID 35256949, 35509820]; OSBPL2 (BioGRID) [PMID 35256949]; OSBPL8 (BioGRID) [PMID 35509820]; OSBPL9 (BioGRID) [PMID 35256949, 35509820]; OSGIN1 (BioGRID) [PMID 29180628].
PRKN interacts with OSTC (BioGRID) [PMID 35256949]; OTOA (BioGRID) [PMID 35256949]; OTUB1 (IntAct/BioGRID) [PMID 32814053, 35256949]; OTUD7B (IntAct) [PMID 32814053]; OTULIN (BioGRID) [PMID 35256949]; OXCT1 (BioGRID) [PMID 35256949, 35509820]; OXNAD1 (BioGRID) [PMID 35256949]; OXSR1 (BioGRID) [PMID 35256949, 35509820]; P2RY14 (BioGRID) [PMID 35256949]; P3H1 (BioGRID) [PMID 35509820]; P3H2 (BioGRID) [PMID 35256949]; P3H4 (BioGRID) [PMID 35256949]; P4HA1 (BioGRID) [PMID 35256949, 35509820]; P4HA2 (BioGRID) [PMID 35256949, 35509820]; P4HA3 (BioGRID) [PMID 35256949]; P4HB (IntAct/BioGRID) [PMID 24244333, 25959826, 35256949, 35509820]; PA2G4 (IntAct/BioGRID) [PMID 25959826, 35256949, 35509820]; PAAF1 (BioGRID) [PMID 23503661, 35256949]; PABPC1 (BioGRID) [PMID 32929329, 35256949, 35509820, 35987950]; PABPC1L (BioGRID) [PMID 24244333]; PABPC1L2A (BioGRID) [PMID 35256949]; PABPC1L2B (BioGRID) [PMID 35256949]; PABPC3 (BioGRID) [PMID 24244333, 35256949]; PABPC4 (BioGRID) [PMID 35256949, 35509820, 35987950]; PABPC5 (BioGRID) [PMID 35256949].
PRKN interacts with PACRG (BioGRID) [PMID 14532270]; PACSIN2 (BioGRID) [PMID 35509820]; PAF1 (BioGRID) [PMID 35256949, 35509820]; PAFAH1B1 (BioGRID) [PMID 35256949, 35509820, 35987950]; PAFAH1B2 (IntAct/BioGRID/HPRD) [PMID 16169070, 32814053, 35256949, 35987950]; PAFAH1B3 (BioGRID) [PMID 35256949, 35987950]; PAICS (BioGRID) [PMID 32929329, 35256949, 35509820]; PAIP1 (BioGRID) [PMID 35509820]; PAK2 (BioGRID) [PMID 35509820, 35987950]; PAK4 (BioGRID) [PMID 35509820]; PALLD (BioGRID) [PMID 35256949, 35509820, 35987950]; PALM2AKAP2 (BioGRID) [PMID 35256949]; PALS2 (BioGRID) [PMID 35256949]; PAN3 (BioGRID) [PMID 35509820]; PANK2 (BioGRID) [PMID 35256949]; PANK3 (BioGRID) [PMID 35509820]; PANK4 (BioGRID) [PMID 35256949, 35509820]; PAPOLA (BioGRID) [PMID 35256949]; PAPSS1 (BioGRID) [PMID 35256949, 35509820]; PAPSS2 (BioGRID) [PMID 35256949, 35509820]; PARD6B (BioGRID) [PMID 35256949, 35509820]; PARK7 (BioGRID) [PMID 15525661, 17846173, 19229105, 24242043, 35256949]; PARN (BioGRID) [PMID 35509820]; PARP1 (BioGRID) [PMID 32929329, 35256949, 35509820]; PARP11 (IntAct) [PMID 32814053].
PRKN interacts with PARS2 (BioGRID) [PMID 35256949]; PARVA (BioGRID) [PMID 35256949]; PARVB (BioGRID) [PMID 35256949]; PASK (IntAct/BioGRID) [PMID 26186194, 28514442, 33961781]; PATJ (BioGRID) [PMID 35256949]; PATL1 (BioGRID) [PMID 35256949, 35509820]; PATZ1 (IntAct) [PMID 32814053]; PAX5 (BioGRID) [PMID 35987950]; PBK (BioGRID) [PMID 35256949]; PC (BioGRID) [PMID 35256949, 35509820]; PCBD2 (BioGRID) [PMID 35256949]; PCBP1 (IntAct/BioGRID) [PMID 25959826, 32929329, 35256949, 35509820, 35987950]; PCBP2 (BioGRID) [PMID 32929329, 35256949, 35509820, 35987950]; PCCA (BioGRID) [PMID 24244333, 35509820]; PCCB (BioGRID) [PMID 24244333, 35509820]; PCDHGA1 (BioGRID) [PMID 35256949]; PCID2 (BioGRID) [PMID 35509820]; PCK2 (BioGRID) [PMID 35509820]; PCLO (BioGRID) [PMID 35256949]; PCMT1 (BioGRID) [PMID 32929329, 35256949]; PCMTD1 (IntAct/BioGRID) [PMID 32814053, 35256949]; PCMTD2 (IntAct) [PMID 32814053]; PCNA (BioGRID) [PMID 19285961, 28430587, 32929329, 35256949, 35509820]; PCYOX1 (BioGRID) [PMID 35256949, 35509820]; PCYT1A (BioGRID) [PMID 35256949].
PRKN interacts with PCYT2 (IntAct/BioGRID) [PMID 26186194, 28514442, 35256949]; PDCD2 (IntAct/BioGRID) [PMID 19146857]; PDCD2L (BioGRID) [PMID 35987950]; PDCD4 (BioGRID) [PMID 35256949]; PDCD6IP (BioGRID) [PMID 35256949, 35509820]; PDE12 (BioGRID) [PMID 35256949, 35509820, 35987950]; PDE2A (BioGRID) [PMID 33087821]; PDE4DIP (BioGRID) [PMID 35256949]; PDGFRA (BioGRID) [PMID 35256949]; PDHA1 (BioGRID) [PMID 35256949, 35509820]; PDIA3 (IntAct/BioGRID) [PMID 25959826, 35256949, 35509820]; PDIA4 (BioGRID) [PMID 24244333, 35509820]; PDIA6 (IntAct/BioGRID) [PMID 24244333, 25959826, 32929329, 35256949, 35509820]; PDK1 (BioGRID) [PMID 35256949, 35509820]; PDK2 (BioGRID) [PMID 35256949]; PDK3 (BioGRID) [PMID 35256949, 35509820]; PDLIM1 (BioGRID) [PMID 35256949, 35987950]; PDLIM5 (BioGRID) [PMID 35256949, 35509820, 35987950]; PDLIM7 (BioGRID) [PMID 35256949]; PDP1 (BioGRID) [PMID 35256949, 35509820]; PDPK2P (BioGRID) [PMID 35256949]; PDPR (BioGRID) [PMID 35509820]; PDXK (BioGRID) [PMID 35256949, 35987950]; PDXP (BioGRID) [PMID 35256949]; PDZK1IP1 (IntAct) [PMID 32814053].
PRKN interacts with PELO (BioGRID) [PMID 35256949, 35509820]; PEPD (BioGRID) [PMID 35987950]; PES1 (BioGRID) [PMID 35256949, 35509820]; PFAS (BioGRID) [PMID 35256949, 35509820]; PFKFB2 (BioGRID) [PMID 35256949]; PFKFB3 (BioGRID) [PMID 35256949]; PFKFB4 (BioGRID) [PMID 35256949]; PFKL (BioGRID) [PMID 35256949, 35509820]; PFKM (BioGRID) [PMID 35256949, 35509820]; PFKP (BioGRID) [PMID 35256949, 35509820]; PFN1 (IntAct/BioGRID) [PMID 25959826, 32929329, 35256949, 35987950]; PFN2 (BioGRID) [PMID 35256949]; PGAM1 (IntAct/BioGRID) [PMID 25959826, 32929329, 35256949, 35987950]; PGAM5 (BioGRID) [PMID 24244333, 35256949, 35509820]; PGD (BioGRID) [PMID 35256949, 35509820]; PGK1 (IntAct/BioGRID) [PMID 25959826, 32929329, 35256949, 35509820]; PGK2 (BioGRID) [PMID 35256949]; PGLS (BioGRID) [PMID 35256949, 35987950]; PGLYRP3 (IntAct) [PMID 32814053]; PGM1 (BioGRID) [PMID 35256949, 35509820]; PGM2 (BioGRID) [PMID 35256949, 35509820]; PGM3 (BioGRID) [PMID 35256949, 35509820, 35987950]; PGP (BioGRID) [PMID 35256949, 35987950]; PGS1 (BioGRID) [PMID 35256949, 35509820]; PHAF1 (BioGRID) [PMID 35256949].
PRKN interacts with PHB1 (BioGRID) [PMID 32929329, 35256949, 35509820]; PHB2 (BioGRID) [PMID 31177901, 35256949, 35509820, 36379251]; PHF23 (BioGRID) [PMID 35256949]; PHF6 (BioGRID) [PMID 35256949, 35509820]; PHGDH (BioGRID) [PMID 32478681, 32929329, 35256949, 35509820]; PHKG2 (BioGRID) [PMID 35256949]; PHLDB3 (BioGRID) [PMID 35256949]; PHPT1 (BioGRID) [PMID 35256949]; PI4K2A (BioGRID) [PMID 35256949]; PIAS2 (BioGRID) [PMID 35509820]; PIBF1 (BioGRID) [PMID 35256949]; PICALM (BioGRID) [PMID 35256949, 35509820]; PICK1 (BioGRID) [PMID 17553932, 29987020]; PIGK (BioGRID) [PMID 35256949, 35509820]; PIGS (BioGRID) [PMID 35509820]; PIGT (BioGRID) [PMID 35256949, 35509820]; PIK3C2A (BioGRID) [PMID 35509820]; PIK3C3 (BioGRID) [PMID 24879156, 35509820]; PIK3R4 (BioGRID) [PMID 35256949]; PIN1 (BioGRID) [PMID 35256949]; PINK1 (IntAct/DIP/BioGRID) [PMID 17052189, 19167501, 19229105, 19358826, 19880420, 19966284 and 20 more]; PIP (BioGRID) [PMID 24244333]; PIP4K2A (BioGRID) [PMID 35256949]; PIP4K2B (BioGRID) [PMID 35256949]; PIP4K2C (BioGRID) [PMID 35256949, 35509820].